Organism: Homo sapiens
Source: Harmonizome dataset Reactome Pathways 2024
Set type: pathway
Association: protein-pathway associations from curated pathways
Measurement: association by literature curation

Genes (10):
- C1QB (complement C1q B chain)
- IGLL5 (immunoglobulin lambda like polypeptide 5)
- C1QC (complement C1q C chain)
- IGH (immunoglobulin heavy locus)
- C1S (complement C1s)
- CRP (C-reactive protein)
- LOC102723407 (immunoglobulin heavy variable 4-38-2-like)
- C1R (complement C1r)
- C1QA (complement C1q A chain)
- IGL (immunoglobulin lambda locus)

Gene set: Classical antibody-mediated complement activation
Link: https://reactome.org/PathwayBrowser/#/R-HSA-173623
